# PMC10363146-41598 2023 38681 MOESM1 ESM.pdf-429-BATF3 BATF3

Organism: Homo sapiens
Source: Enrichr library Rummagene transcription factors
Set type: gene sets mined from supplementary tables of open-access papers
Resource: https://rummagene.com/

Genes (22):
- ANXA1 (annexin A1)
- CCKBR (cholecystokinin B receptor)
- CD177 (CD177 molecule)
- CNTNAP1 (contactin associated protein 1)
- COL6A2 (collagen type VI alpha 2 chain)
- CXCL16 (C-X-C motif chemokine ligand 16)
- EXT1 (exostosin glycosyltransferase 1)
- KCNA6 (potassium voltage-gated channel subfamily A member 6)
- KLK8 (kallikrein related peptidase 8)
- LOXL1 (lysyl oxidase like 1)
- MAP7D3 (MAP7 domain containing 3)
- MEDAG (mesenteric estrogen dependent adipogenesis)
- MEGF6 (multiple EGF like domains 6)
- PTX3 (pentraxin 3)
- RARA (retinoic acid receptor alpha)
- RND3 (Rho family GTPase 3)
- SCARF2 (scavenger receptor class F member 2)
- SLC2A14 (solute carrier family 2 member 14)
- SLC2A3 (solute carrier family 2 member 3)
- TFE3 (transcription factor binding to IGHM enhancer 3)
- THEMIS2 (thymocyte selection associated family member 2)
- TPM1 (tropomyosin 1)

Study: PMC10363146
